Transcription factor: SRF (serum response factor)
Species: Homo sapiens
Database: ChEA3 tissue library, urinary
Content: genes co-expressed with the factor in samples of this tissue

Co-expressed genes (300):
ANO8, SIX5, UBALD1, JUND, ARHGAP33, BRSK1, CLASRP, B4GALNT4, SCX, PIANP, SSBP4, ERF, ATN1, AKAP8L, PAX2, ADGRL1, UNCX, MAP2K7, RNF44, PTOV1, PTMS, PLPPR3, CDH24, ATXN7L2, PCBP4,
BAHCC1, C20orf96, RFX1, HOXC6, PRR36, DCAF15, SYNGAP1, FBRSL1, ATAT1, CRTC1, REC8, HOXC5, DLG4, FBN3, DMPK, MIB2, AGER, PCED1A, FIZ1, NPAS4, CTXN1, RCE1, HOXC4, UNK, MAGED4B,
PABPN1, NLGN2, CNTFR, INTS15, RARA, SAMD1, MATCAP1, ULK1, GPR173, HOXB5, CIC, HOXD9, SHISA8, MMP23B, MED25, FGF17, ZSCAN1, HOXD11, ARHGAP39, LRCH4, ANKRD13B, DUSP8, SCNN1D, LPAR2, ARC,
FGD1, SHC2, MIDN, SSBP3, PLEKHG2, SMARCD3, COL13A1, COL9A2, ECEL1, SOBP, DXO, NAB2, SRRT, ETV4, MTA1, BICRA, GIGYF1, HEXD, HOXD10, EYA1, TMEM240, FAM193B, EBF4, DYRK1B, MEX3A,
GNB3, SIX2, GABBR1, CDK11B, SLIT1, ROR2, H1-10, C2CD4C, ST8SIA2, SPSB3, TCF3, SF1, HOXA5, TBKBP1, IZUMO4, CCDC154, RHPN1, EHMT2, CACNB1, ADM5, DTX3, AL513523.1, AL513523.2, CENPT, MLLT1,
PACS2, NR2F1, JUN, PRRT2, MEF2B, CPSF1, TMEM259, AC009336.19, SHD, PIAS4, ANKRD11, EVL, MDK, CSNK1G2, DISP3, CBX8, RTL5, HOXC10, AC138969.4, CCDC74B, KCNH2, MEX3D, TSC2, SPPL2B, NFATC4,
RP13-608F4.5, EFS, ADAMTS13, MBD6, ZNF362, USP42, APBB3, DPYSL4, PHF1, YJU2B, KCNN1, TSPOAP1, SLC22A17, FAM156B, CEP131, INPPL1, H2BW2, COL2A1, GTF2IRD1, LRRC4B, KDM2B, SMARCA4, PLA2G4B, CDK9, ATG4B,
ZNF579, SLC25A25, ATF3, GDI1, HOXD4, GDNF, NNAT, BMPER, BRAT1, ATXN2L, SAMD11, TRPM5, ADAMTS10, WHRN, TESK1, FAM171A2, CHTF18, BOC, HOXC8, PLEKHG4B, KMT5C, RING1, CROCC, MSI1, CBX4,
SOX12, MXD3, ZFPM1, RHOT2, MEOX1, ZNF516, RP11-1212A22.4, COL11A2, COL26A1, PPP2R3B, HOXA4, ACAP3, AXIN1, RBM10, PCDHGC3, TJAP1, PDCD7, SPSB4, CDH20, REXO1, WASH7P, SEMA6C, TGIF2, MAMSTR, HOXA3,
DMRT3, RCOR2, WIZ, CCDC88C, TEAD2, C1QTNF4, USF2, AKAP17A, ZBTB17, FO538757.1, RP11-231C14.4, ZNF821, AUTS2, CNTROB, TRAF4, PCIF1, NPIPB11, BGLAP, RP11-281O15.7, KDM6B, BTBD2, SPINDOC, DBN1, PI4KAP2, UCKL1,
C1orf159, NPIPP1, WASHC1, CACNB3, CNIH2, SIN3B, FOXP4, HOXC9, TNFRSF25, UNC5B, RAB11B, CTC-281F24.5, PPP1R12C, NPIPA1, SART1, FBRS, STRN4, SF3A2, NCKAP5L, USP20, PHF21B, IP6K2, SMO, DOT1L, ZNF423,
TTC28, PPP1R15A, PIP5K1C, ELAVL4, GRAMD1A, ZNF517, HOXB6, CCDC136, CBARP, TRABD2B, PCDH15, MUS81, BRD4, RRP7BP, ISYNA1, HOXA2, ZNF219, ZSWIM4, DEDD2, ABCA2, SNRNP70, PRSS50, CASKIN1, CYTH2, ACIN1
